Kinase: PAK5 (p21 (RAC1) activated kinase 5)
Species: Homo sapiens
Database: PTMsigDB
Category: kinase substrate sites from in vitro kinase-to-phosphosite screens

Substrates and sites (33):
- SERBP1 (SERPINE1 mRNA binding protein 1): S199
- ARHGEF10 (Rho guanine nucleotide exchange factor 10): S1169
- ARHGEF6 (Rac/Cdc42 guanine nucleotide exchange factor 6): S495
- PRDX3 (peroxiredoxin 3): S181
- CDC42EP4 (CDC42 effector protein 4): S239
- ANXA2 (annexin A2): S234
- GALK1 (galactokinase 1): S230
- INPPL1 (inositol polyphosphate phosphatase like 1): S1176
- ALDOC (aldolase, fructose-bisphosphate C): S45
- NELFE (negative elongation factor complex member E): S131
- NSF (N-ethylmaleimide sensitive factor, vesicle fusing ATPase): S207
- MCM2 (minichromosome maintenance complex component 2): S229
- KLC2 (kinesin light chain 2): S351
- MCM6 (minichromosome maintenance complex component 6): S271
- SNRPE (small nuclear ribonucleoprotein polypeptide E): S89
- CASKIN2 (CASK interacting protein 2): S324
- SQSTM1 (sequestosome 1): S24; S28
- SEPHS1 (selenophosphate synthetase 1): S6
- EIF3H (eukaryotic translation initiation factor 3 subunit H): S290
- GYS1 (glycogen synthase 1): S646
- PRDX5 (peroxiredoxin 5): S130
- PFKP (phosphofructokinase, platelet): S386
- PLEKHA5 (pleckstrin homology domain containing A5): S363
- GTF3C1 (general transcription factor IIIC subunit 1): S1865
- FKBP15 (FKBP prolyl isomerase family member 15): S1152
- PUM1 (pumilio RNA binding family member 1): S683
- NOL8 (nucleolar protein 8): S228
- PAK4 (p21 (RAC1) activated kinase 4): S181; S41
- CNOT12 (CCR4-NOT transcription complex subunit 12): S893
- DHX9 (DExH-box helicase 9): S625
- IQGAP1 (IQ motif containing GTPase activating protein 1): S482
- SPAST (spastin): S7
- MARK3 (microtubule affinity regulating kinase 3): S42
